Organism: Sus scrofa
Source: miEAA, miRBase Seed family mature

microRNAs (1):
- ssc-miR-676-3p

microRNA set: CGUCCUA
